# DEFLAZACORT

Organism: Homo sapiens
Source: DSigDB
Evidence: PubChem bioassay activity

Targets (3):
- NR3C1 (nuclear receptor subfamily 3 group C member 1): Ratio Potency (uM) 0.138006 uM; Potency 0.1548 uM; Ratio Potency (uM) 0.370274 uM; Potency 0.4253 uM
- ESR1 (estrogen receptor 1): Potency 16.7855 uM
- AR (androgen receptor): Potency 0.0863 uM; Potency 0.1883 uM
